# childhood-onset motor and cognitive regression syndrome with extrapyramidal movement disorder

Organism: Homo sapiens
Source: GenCC gene-disease validity submissions

Genes (1):
- UBTF (upstream binding transcription factor): strong (autosomal dominant, Ambry Genetics); definitive (autosomal dominant, ClinGen) PMID:28777933 PMID:29300972; definitive (autosomal dominant, Illumina) PMID:28777933 PMID:29300972; strong (autosomal dominant, Labcorp Genetics (formerly Invitae)) PMID:28777933 PMID:29300972; 3 more

Identifier: MONDO:0044701
